Gene set: Sertraline hydrochloride BOSS
Species: Homo sapiens
Database: Enrichr library DSigDB
Set type: genes related to a drug: targets, kinase assay hits, perturbation signatures and literature links
Resource: http://tanlab.ucdenver.edu/DSigDB/DSigDBv1.0/

Genes (29):
- MAP4K2 (mitogen-activated protein kinase kinase kinase kinase 2)
- TP53 (tumor protein p53)
- IL6 (interleukin 6)
- HTT (huntingtin)
- CDT1 (chromatin licensing and DNA replication factor 1)
- PPARG (peroxisome proliferator activated receptor gamma)
- TAAR1 (trace amine associated receptor 1)
- PRDX2 (peroxiredoxin 2)
- CYP2C8 (cytochrome P450 family 2 subfamily C member 8)
- CYP2B6 (cytochrome P450 family 2 subfamily B member 6)
- DRD1 (dopamine receptor D1)
- AATF (apoptosis antagonizing transcription factor)
- P2RY2 (purinergic receptor P2Y2)
- IL10 (interleukin 10)
- DDR2 (discoidin domain receptor tyrosine kinase 2)
- HTR4 (5-hydroxytryptamine receptor 4)
- IDH1 (isocitrate dehydrogenase (NADP(+)) 1)
- CYGB (cytoglobin)
- KCNK9 (potassium two pore domain channel subfamily K member 9)
- MAOB (monoamine oxidase B)
- CYP3A4 (cytochrome P450 family 3 subfamily A member 4)
- ADRB2 (adrenoceptor beta 2)
- BDNF-AS (BDNF antisense RNA)
- UBE2N (ubiquitin conjugating enzyme E2 N)
- TDP1 (tyrosyl-DNA phosphodiesterase 1)
- ATXN2 (ataxin 2)
- NAA20 (N-alpha-acetyltransferase 20, NatB catalytic subunit)
- OXTR (oxytocin receptor)
- AR (androgen receptor)
